Organism: Danio rerio
Source: ZFIN single-gene phenotypes, by affected structure or process
Aspect: zebrafish anatomy

Genes whose perturbation gives this phenotype (1):
- atoh1c (atonal bHLH transcription factor 1c): (cerebellar granule cell differentiation decreased occurrence) atoh1c<fh367/fh367> ZDB-PUB-180321-2; (has fewer parts of type cerebellar granule cell) atoh1c<fh367/fh367> ZDB-PUB-180321-2; (increased amount) atoh1c<fh367/fh367> ZDB-PUB-180321-2; 2 more

Phenotype: medial caudal lobe
Brain structure which is part of the vestibulolateralis lobe of the cerebellum. The medial caudal lobe receives primary octaval (presumably vestibular) as well as lateral line projections. From Neuroanatomy of the Zebrafish Brain.
Identifier: ZFA:0000388
Synonyms: caudal lobe of cerebellum; lobus caudalis cerebelli
Parent terms: is a anatomical entity; is a multi-tissue structure; part of vestibulolateralis lobe
